# PCBP1

Organism: Homo sapiens
Source: Enrichr library BioPlex 2017
Set type: proteins that physically interact with the named protein or belong to its complex
Resource: http://bioplex.hms.harvard.edu/

Genes (11):
PIK3CB, SETMAR, PIK3CA, HSP90AB1, MET, HSP90AA5P, FRK, PIK3R1, CDC37, CRYBB1, HSP90AA1
